GO term: glutathione metabolic process
Species: Xenopus laevis
Database: Gene Ontology annotations
Description: The chemical reactions and pathways involving glutathione, the tripeptide glutamylcysteinylglycine, which acts as a coenzyme for some enzymes and as an antioxidant in the protection of sulfhydryl groups in enzymes and other proteins; it has a specific role in the reduction of hydrogen peroxide (H2O2) and oxidized ascorbate, and it participates in the gamma-glutamyl cycle.
Identifier: GO:0006749
Synonyms: glutathione metabolism
Parent terms: is a modified amino acid metabolic process; is a sulfur compound metabolic process
Child terms with annotated genes: glutathione biosynthetic process (4); glutathione catabolic process (9)
Aspect: biological process
Evidence codes: IDA direct assay; IEA electronic annotation

Genes annotated directly (1):
- gstp1.L (glutathione S-transferase pi 1 L homeolog): acts upstream of or within, IDA PMID:12710888

Genes annotated directly: acts upstream of or within, IEA (14):
- gstk1.L (glutathione S-transferase kappa 1 L homeolog)
- ggt5.L (gamma-glutamyltransferase 5 L homeolog)
- ggt5.S (gamma-glutamyltransferase 5 S homeolog)
- gstt1l.2.L (glutathione S-transferase theta 1 like gene 2 L homeolog)
- ethe1.L (ethylmalonic encephalopathy 1 L homeolog)
- ggt1.L (gamma-glutamyltransferase 1 L homeolog)
- gstt1.L (glutathione S-transferase theta 1 L homeolog)
- gsto2.L (glutathione S-transferase omega 2 L homeolog)
- ggt7.S (gamma-glutamyltransferase 7 S homeolog)
- gsr.L (glutathione reductase L homeolog)
- gsto1.S (glutathione S-transferase omega 1 S homeolog)
- gstk1.S (glutathione S-transferase kappa 1 S homeolog)
- ggt1.S (gamma-glutamyltransferase 1 S homeolog)
- ggt7.L (gamma-glutamyltransferase 7 L homeolog)

Further genes annotated to more specific terms (7):
- chac1.L (ChaC glutathione-specific gamma-glutamylcyclotransferase 1 L homeolog)
- chac2.S (ChaC, cation transport regulator homolog 2 S homeolog)
- gclc.L (glutamate-cysteine ligase, catalytic subunit L homeolog)
- gclc.S (glutamate-cysteine ligase, catalytic subunit S homeolog)
- gclm.L (glutamate-cysteine ligase, modifier subunit L homeolog)
- gss.L (glutathione synthetase L homeolog)
- XB5764007.L (provisional ortholog of gamma-glutamyltransferase 1 L homeolog)
